Curated gene-disease associations, DisGeNET
Organism: Homo sapiens
Each line gives the genes, then the name.

PLEC -> EPIDERMOLYSIS BULLOSA SIMPLEX WITH NAIL DYSTROPHY
DST, KRT5, KRT14 -> EPIDERMOLYSIS BULLOSA SIMPLEX, AUTOSOMAL RECESSIVE (disorder)
KRT14, KRT5 -> EPIDERMOLYSIS BULLOSA SIMPLEX, AUTOSOMAL RECESSIVE 1
DST -> EPIDERMOLYSIS BULLOSA SIMPLEX, AUTOSOMAL RECESSIVE 2
KLHL24 -> EPIDERMOLYSIS BULLOSA SIMPLEX, GENERALIZED, WITH SCARRING AND HAIR LOSS
EXPH5, ITGA3 -> EPIDERMOLYSIS BULLOSA, NONSPECIFIC, AUTOSOMAL RECESSIVE
KCNQ3 -> EPILEPSY, BENIGN NEONATAL, 2
GABRG2 -> EPILEPSY, CHILDHOOD ABSENCE, SUSCEPTIBILITY TO, 2
GABRB3 -> EPILEPSY, CHILDHOOD ABSENCE, SUSCEPTIBILITY TO, 5
CACNA1H -> EPILEPSY, CHILDHOOD ABSENCE, SUSCEPTIBILITY TO, 6
PLPBP -> EPILEPSY, EARLY-ONSET, VITAMIN B6-DEPENDENT
MARCHF6 -> EPILEPSY, FAMILIAL ADULT MYOCLONIC, 3
CNTN2 -> EPILEPSY, FAMILIAL ADULT MYOCLONIC, 5
DEPDC5 -> EPILEPSY, FAMILIAL FOCAL, WITH VARIABLE FOCI 1
NPRL2 -> EPILEPSY, FAMILIAL FOCAL, WITH VARIABLE FOCI 2
NPRL3 -> EPILEPSY, FAMILIAL FOCAL, WITH VARIABLE FOCI 3
SCN3A -> EPILEPSY, FAMILIAL FOCAL, WITH VARIABLE FOCI 4
CPA6 -> EPILEPSY, FAMILIAL TEMPORAL LOBE, 5
RELN -> EPILEPSY, FAMILIAL TEMPORAL LOBE, 7
GAL -> EPILEPSY, FAMILIAL TEMPORAL LOBE, 8
PCDH19 -> EPILEPSY, FEMALE-RESTRICTED, WITH MENTAL RETARDATION (disorder)
GRIN2A -> EPILEPSY, FOCAL, WITH SPEECH DISORDER AND WITH OR WITHOUT MENTAL RETARDATION
SPATA5 -> EPILEPSY, HEARING LOSS, AND MENTAL RETARDATION SYNDROME
SLC1A1 -> EPILEPSY, HOT WATER, 1
GABRD -> EPILEPSY, IDIOPATHIC GENERALIZED, SUSCEPTIBILITY TO, 10
CLCN2 -> EPILEPSY, IDIOPATHIC GENERALIZED, SUSCEPTIBILITY TO, 11
SLC2A1 -> EPILEPSY, IDIOPATHIC GENERALIZED, SUSCEPTIBILITY TO, 12
GABRA1, CACNB4 -> EPILEPSY, IDIOPATHIC GENERALIZED, SUSCEPTIBILITY TO, 13
SLC12A5 -> EPILEPSY, IDIOPATHIC GENERALIZED, SUSCEPTIBILITY TO, 14
CASR -> EPILEPSY, IDIOPATHIC GENERALIZED, SUSCEPTIBILITY TO, 8
CACNB4 -> EPILEPSY, IDIOPATHIC GENERALIZED, SUSCEPTIBILITY TO, 9
EFHC1 -> EPILEPSY, JUVENILE ABSENCE, SUSCEPTIBILITY TO, 1
CILK1 -> EPILEPSY, JUVENILE MYOCLONIC, SUSCEPTIBILITY TO, 10
ADRA2B, STARD7 -> EPILEPSY, MYOCLONIC, BENIGN ADULT FAMILIAL, TYPE 2
KCNT1 -> EPILEPSY, NOCTURNAL FRONTAL LOBE, 5
KCTD7 -> EPILEPSY, PROGRESSIVE MYOCLONIC 3
KCNC1 -> EPILEPSY, PROGRESSIVE MYOCLONIC 7
PRDM8 -> EPILEPSY, PROGRESSIVE MYOCLONIC, 10
GOSR2 -> EPILEPSY, PROGRESSIVE MYOCLONIC, 6
CERS1 -> EPILEPSY, PROGRESSIVE MYOCLONIC, 8
